Organism: Homo sapiens
Source: Enrichr library CellMarker 2024
Set type: marker genes of a cell type
Resource: http://bio-bigdata.hrbmu.edu.cn/CellMarker/

Genes (42):
APP, BCL11A, CCDC186, CCDC50, CLEC4C, CLIC3, CYB561A3, FLNB, GAPT, GZMB, HIGD1A, IDH3A, IL3RA, IRF7, ITM2C, JCHAIN, LAMP5, LGALS13, LILRA4, LRRC26, LTB, MAP1A, MPEG1, MZB1, NUCB2,
OFD1, PLD4, PPP1R14B, PTCRA, PTGDS, PTPRS, SEC61B, SELL, SLC15A4, SMPD3, SPCS1, SPIB, TCF4, TCL1A, TRAF4, TSPAN13, UGCG

Gene set: Plasmacytoid Dendritic cell(pDC) Nasopharynx Human
